unc-55 (Nuclear hormone receptor unc-55) (part 2 of 3)
Caenorhabditis elegans, GTRD 18.06

Method: at least one ChIP-seq meta-cluster of the factor in the promoter, -1000 to +100 bp from the transcription start site

Bound genes, continued:
him-1, F36F2.1, mics-1, Y49G5B.3, T28D6.15, stn-2, R07B1.16, mak-2, rbx-2, rcor-1, F26F12.3, Y71G12B.13, nhr-105, scp-1, sdhd-1, nemp-1, 21ur-15343, kcc-2, F37C12.22, arx-2, ceh-93, Y22D7AR.2, gst-36, C16B8.5, mec-2,
C49F8.1, rab-39, wshc-2, ZK593.13, C09F9.1, mcm-10, rnt-1, kin-3, hip-1, B0205.1, 21ur-9739, sar-1, acs-16, lin-24, F53E10.6, T06G6.13, F56G4.6, fbxa-90, K08D10.13, K07C11.11, dph-3, K07C11.14, Y45G5AM.11, F47E1.15, ego-2,
F32D8.14, C17C3.22, npp-5, cdk-11.2, F08B6.7, F33A8.11, pbs-1, copz-1, 21ur-6602, 21ur-14776, T16G1.18, 21ur-14859, ivns-1, T01G1.6, fbxa-11, R07B1.17, imph-1, mir-273, rrsr-1, F29A7.3, F25H9.2, R07H5.13, C48C5.9, efhd-1, K09F5.12,
zip-4, rskn-1, mff-2, mrpl-2, C34B4.2, 21ur-9311, M117.11, elo-1, pde-12, cct-1, F19B10.14, 21ur-10325, 21ur-4239, 21ur-6721, 21ur-15024, R08D7.8, K02C4.2, Y47D3B.25, dnj-28, F49D11.t2, nipi-3, pfd-6, F52E10.t5, eif-1.A, R01H5.t1,
21ur-1010, Y92H12BR.7, 21ur-8058, R12C12.13, ecps-1, ZC443.3, 21ur-3220, Y57A10A.29, slc-36.4, pdtf-1, 21ur-4345, K08E7.t1, gkow-1, pcca-1, vps-25, rpl-4, 21ur-8181, K02A11.12, linc-33, pat-10, gly-5, W02H3.t1, pas-6, T07A9.12, F38B6.12,
ZK470.9, ttll-4, clic-1, K06A4.t1, flp-20, Y92H12BR.2, mdt-19, R04F11.15, epn-1, C34B4.13, catp-6, dus-2, slrp-1, 21ur-12120, lem-2, icd-2, 21ur-8870, ddx-17, K02D10.8, gnrr-5, sre-1, jac-1, lron-8, R04D3.t2, cdc-37,
C05C9.13, 21ur-9821, mrps-17, 21ur-3240, daf-15, col-185, F32A6.11, rde-10, ttc-37, rsl-24D1, cnep-1, snt-3, cup-15, glr-6, F59C6.19, hsp-1, F32B5.9, R06F6.8, C12D12.9, 21ur-3864, dyb-1, C17H11.2, Y38C1AA.16, rplp-2.1, C04C11.6,
M57.t1, trxr-1, rskn-2, twk-23, 21ur-10662, C40H5.2, eelo-2, F47F2.8, F40H3.9, snap-1, M163.20, dcap-2, rpt-6, rab-11.1, F17C8.11, ZK1307.1, 21ur-6715, swsn-7, 21ur-14685, mir-354, T02E9.17, pcrg-1, C23H4.10, ire-1, T22F7.t1,
stau-1, lim-9, tsp-21, 21ur-6500, C41G11.20, 21ur-8563, smgl-2, Y37A1B.336, patr-1, C03H12.1, adm-4, cdk-1, C27H6.12, riok-1, Y54E5B.2, vig-1, gln-3, Y47D3A.14, rplp-2.2, wts-1, M57.1, stip-1, cct-8, slc-9B.2, C34B4.10,
T24A11.7, golg-4, pqn-62, K07A1.10, exoc-7, gmps-1, atp-4, K09A9.9, B0495.5, Y94H6A.3, C06E7.2, mrps-23, K08F4.3, F47E1.13, F22D3.5, K09E9.10, anr-43, acdh-13, maph-1.3, H06I04.13, 21ur-12719, fbxc-44, C06A5.3, alg-2, F49D11.13,
T06E8.4, mex-1, 21ur-8587, F18H3.1, C24H11.t1, K02G10.14, F44E5.4, R53.11, uev-1, C32A3.6, ifg-1, daf-16, F52H2.10, C29H12.12, enu-3.2, lgg-1, lgc-46, ubc-22, rpb-12, zyg-1, Y111B2A.31, F47B7.2, 21ur-8481, C33F10.16, 21ur-178,
21ur-7825, R31.2, col-2, mog-5, B0350.80, T04D3.t4, C34F6.18, hcp-3, agl-1, ZK353.12, W02D9.2, dnc-2, K07E8.13, C04G6.12, F42A10.12, T05B9.2, F44E7.9, F08F3.15, C34B7.1, K06H7.2, H04D03.5, pola-1, lin-54, B0412.7, tmc-2,
Y53H1A.2, ncs-2, wdr-23, 21ur-11431, sec-31, mlc-2, linc-2, F59C12.10, M163.11, snt-1, B0024.11, K07A1.19, kle-2, tmd-2, suco-1, F57G12.10, H35N09.2, T19E7.22, F35G2.3, B0361.11, T12D8.9, 21ur-10079, scpl-3, T11G6.5, 21ur-13445,
T19C3.11, Y38F2AL.10, C04A2.11, K02A4.13, rpb-6, Y57A10A.38, H14E04.2, C02B10.4, spe-6, Y51H7BR.4, K09A9.6, F46G11.t2, reps-1, fbxa-150, ttr-6, ZK418.5, copb-2, tppp-1, maa-1, T26C12.8, tag-120, Y69E1A.12, 21ur-8889, tmed-3, Y37A1B.330,
lir-3, dnj-25, metr-1, F13D11.20, F22D6.9, K04D7.11, F02G3.3, Y4C6B.3, pfn-3, alh-9, unc-89, F42A10.5, W03F9.1, fic-1, hrpa-1, ZK1290.5, nhr-59, rsr-2, T10B9.11, F43E12.7, 21ur-3359, 21ur-12232, C43G2.26, vkmt-1, Y62E10A.20,
linc-25, bli-4, D1046.11, slc-30A5, apd-3, F32D8.17, M02B7.2, C24H10.2, unc-73, sel-10, T23G4.127, 21ur-14151, F26F4.14, ran-4, 21ur-7157, toca-1, T24A11.8, M02E1.1, ZK836.11, pus-1, R186.3, rad-54.L2, C36B1.16, K02B12.t1, nduv-3,
Y67D8C.16, haf-6, D1046.14, sax-1, K01G5.11, lin-28, F25F6.t1, 21ur-2397, ZC506.1, twk-2, picd-1, ZK836.17, 21ur-14492, F49D11.t1, nstp-8, F32B4.5, C09B9.80, mes-4, Y37E3.21, ulp-2, natc-1, ncr-1, ptrn-1, gpa-9, C45G9.11,
T18H9.9, H08J11.11, sem-5, F30A10.9, gei-6, C08F1.8, F45B8.11, moc-3, F57G8.t4, F47B8.3, 21ur-5114, fkb-7, C36E6.11, Y108G3AL.8, ttr-17, nra-4, rab-1, T08A9.13, AH9.7, mog-3, mpz-5, rpl-11.2, W02B3.3, 21ur-11359, 21ur-6322,
F39C12.1, rpl-39, C29E6.13, smn-1, dhc-1, F42A10.t2, taf-7.2, D1005.4, T26G10.1, let-268, 21ur-2714, fbxb-58, C44B7.11, 21ur-14069, F49E8.6, rps-12, F17C11.4, C24D10.47, VB0365.1, mlcd-1, puf-12, dhhc-10, K02A11.7, drr-2, Y38F2AL.12,
C09G9.1, cup-5, C04E7.t1, hcf-1, fbxa-153, K08E7.12, ZK632.10, H01G02.9, C18F10.7, 21ur-14312, rps-6, smc-4, F57F5.t1, C29E4.11, rbm-39, T02C12.6, 21ur-4553, F12F6.11, K02D10.3, sdc-1, pcmd-1, pdi-6, amph-1, Y38E10A.22, mrpl-16,
F58F12.10, sucg-1, Y53F4B.45, vps-50, Y105E8A.40, mir-53, F10G7.9, F11A10.6, emc-6, his-31, elks-1, F54C9.7, F22G12.4, spot-1, T23F2.10, dpl-1, W09G3.8, dohh-1, nprt-1, lsy-13, C44C10.11, C28G1.2, F44A2.t1, C02B4.t1, F12D9.4,
lpd-9, T07F10.3, nxf-1, frm-3, sulp-8, C26F1.13, 21ur-5578, 21ur-2237, elmd-1, M79.11, phka-1, cysl-3, fbxa-128, F11A6.14, C18B12.9, F13B12.13, C07A9.9, F46F2.12, 21ur-2162, nhr-35, cdkr-3, unc-80, 21ur-7264, dnj-16, sym-3,
cox-4, F49E10.16, myrf-1, F08B4.3, Y48A6B.3, gfrl-1, clp-9, tmbi-4, F42G4.10, W02D3.4, C02B4.t2, K05C4.8, F59B10.7, 21ur-7732, unc-38, 21ur-13550, W03G9.11, F43E12.2, D2021.6, cwf-19L1, C28A5.t3, Y55F3BR.15, sly-1, ubc-7, 21ur-379,
F13B12.1, bag-1, vps-72, ZK265.10, 21ur-1800, F52B5.10, R90.12, C44E12.5, Y57E12AL.6, ftt-2, F09C8.2, C56E6.11, srpr-3, Y7A9D.t2, mob-1, K08E7.11, slc-36.1, tcab-1, aatf-1, C03C10.12, lmd-2, efl-1, 21ur-13480, smgl-1, W04D2.14,
F55A11.1, pges-2, Y71F9AR.2, scpl-4, C07E3.9, mir-86, met-1, R07G3.16, C34H3.19, cuc-1, rfgp-2, 21ur-9021, T14B1.1, ska-1, ndc-80, C01G10.9, clhm-1, gmeb-1, Y48B6A.23, nhr-119, T10B9.t1, mtcu-2, nfx-1, aly-3, cccp-1,
ZK287.12, vbh-1, aspm-1, ech-4, snu-23, dpsm-1, aptf-2, rrc-1, orc-1, F10C2.11, F20D1.15, lin-9, F46G11.11, asp-13, nhr-190, sft-4, rad-51, linc-11, nuaf-7, F01G12.t1, C51F7.4, taf-10, fem-1, evl-18, ces-2,
21ur-10375, syf-3, F56B3.3, lmtr-3, nex-1, W06A7.10, spat-2, spdl-1, Y37E11AL.3, ZK1128.7, C24A11.12, hpr-9, dnj-22, 21ur-9098, 21ur-1359, F02C12.3, orc-3, cdh-4, 21ur-9100, oxy-5, clec-126, C48E7.6, pbs-4, R151.14, 21ur-9986,
ced-5, ndab-2, iglr-1, hsr-9, got-2.2, C52G5.t1, pmp-3, dnj-8, Y55F3BR.19, F16A11.7, C26G2.9, vha-10, C24G6.10, C08B11.13, nonu-1, tin-9.1, fubl-3, ZK970.11, F09E5.8, T08G11.9, 21ur-9245, sup-1, sup-7, T28B11.10, rom-4,
npp-9, taf-5, K07E8.7, C53A5.13, Y42H9AR.1, 21ur-2051, C02C6.5, tbc-20, C24F3.2, T04F8.15, H13N06.9, strl-1, T25C12.8, attf-3, msa-1, 21ur-13001, 21ur-8837, K04C2.10, pot-1, nuo-6, Y54G2A.70, 21ur-6758, unc-57, C34H3.15, F33G12.9,
C56E6.10, Y39A1A.2, R01H2.8, kcmf-1, ucr-2.1, Y7A5A.14, mog-1, drap-1, R02F2.1, rpl-41.1, wdr-46, his-67, F01G4.6, mstr-1, rps-3A, H08J11.8, npp-23, ace-4, mek-1, tsp-7, tank-1, T24B8.22, prp-9, gfm-1, R74.8,
Y87G2A.18, tbcd-1, ccch-3, C34F11.17, F36D3.1, urm-1, T13C5.6, atg-16.1, F26A1.1, spin-4, rfp-1, T28B11.1, B0365.10, T05A12.4, ZK836.5, par-3, mig-10, 21ur-5209, odr-4, ppm-1.A, 21ur-3718, F54D5.5, T28F2.2, rpl-32, mel-26,
F25E5.16, C56G7.4, mrpl-11, sti-1, C27A7.5, 21ur-8802, F01D5.14, 21ur-13313, K11G12.6, pri-1, npp-13, rpl-22, emc-5, his-24, cmt-1, ZK84.14, C17C3.11, 21ur-11989, daf-10, twk-31, Y108G3AL.10, E01G4.3, ZC190.14, prmt-9, nuo-2,
C02D5.2, Y74C9A.6, melo-1, Y59C2A.2, C53C9.4, 21ur-10611, sec-16A.2, F21D12.3, F44E7.4, Y102E9.5, F55C10.7, C01B10.9, F28C1.12, nac-3, cblc-1, lpr-2, nduf-7, atp-2, F22E12.10, 21ur-9052, tag-131, F53B3.12, acin-1, C30H6.9, F57C2.5,
Y54F10AL.1, F56D1.15, Y38H6C.9, 21ur-10111, C05G6.t1, 21ur-6245, Y67D8C.15, ZC443.8, 21ur-7722, ZC328.5, cab-1, C02F12.t1, C34C12.12, pigx-1, K02D7.8, 21ur-12756, 21ur-11602, T01B10.9, wdfy-2, F54C9.16, C25A1.18, W02G9.t2, Y73B3A.4, C08B6.8, tipn-1,
rpl-3, jmjd-1.2, T24H10.4, prcc-1, aars-2, R03D7.12, W06H8.11, rcat-1, del-10, F32D8.5, F28B12.1, pdi-2, vps-33.2, 21ur-5246, rpt-3, ttr-45, unc-53, swsn-1, 21ur-13845, C48E7.14, mir-392, ben-1, usp-48, mir-4934, apm-3,
F31F7.4, ZK945.13, Y54G11A.3, F56F11.2, amx-3, Y50D4C.5, rpn-13, F17E5.5, T24B8.21, vdac-1, F22F1.3, F34H10.7, 21ur-13391, pak-2, abhd-5.2, C29A12.1, F53H1.3, F21D5.4, anr-25, ippk-1, Y38E10A.33, cdk-11.1, ctsa-1.1, czw-1, mbk-1,
C10G6.51, W06H8.10, 21ur-9408, 21ur-12859, 21ur-2427, lin-40, R06C1.10, bath-25, mtm-9, 21ur-11026, ZK795.3, 21ur-14633, C03E10.8, C31E10.6, nos-3, isw-1, pdp-1, W04A8.2, C38C6.t1, 21ur-4254, saeg-2, T09A5.16, ced-7, F26D10.22, W03C9.5,
unc-24, sel-5, nola-3, F17C8.10, F44E5.5, F54F12.6, K11H12.12, M03D4.77, ubql-1, F27D4.4, miz-1, col-66, WBGene00017966, ints-5, F52D10.12, mir-229, unc-95, rpl-35A, eco-1, F54H5.10, F54D10.5, lhgd-1, mir-239.1, cdt-2, ZK816.9,
ran-3, K08B5.t1, 21ur-9319, lido-7, Y69E1A.11, C08G9.1, clec-115, F39B2.14, enri-1, T03G11.17, scc-2, set-4, K02A4.3, ndua-13, C03A3.t1, smim-14, cest-26, F32H2.13, sahd-1, T05A6.14, C03A3.3, F26D11.15, R04A9.t1, eftu-2, F53F8.5,
F15A2.8, dao-5, T19F4.7, C49H3.15, lev-1, ncs-3, mrps-16, B0334.12, 21ur-8195, R04F11.t1, D1022.9, Y55F3BR.9, paf-2, thoc-1, trpp-9, F34D6.10, F10E9.22, R01E6.11, D2021.5, elo-2, lias-1, alh-12, R10E12.8, rpl-35, hcp-1,
F42D1.7, acdh-3, C44E12.6, mrpl-55, F54D7.8, 21ur-8660, 21ur-1261, Y71F9AL.21, erfa-3, R53.9, T23F2.11, idha-1, C16C8.t2, linc-8, T22F3.2, Y54E5A.5, pzls-1, Y59A8B.12, 21ur-14537, C17E4.18, gsa-1, M117.1, K07A3.5, R04F11.7, C29H12.2,
srdf-3, F07A11.10, Y73B6BL.29, math-33, C10G11.13, gpi-1, 21ur-1581, K11D12.13, smu-2, F15C11.4, gst-27, tag-325, ned-8, sdhb-1, B0478.24, ipla-7, cul-2, let-99, nop-1, C24D10.6, ZK1320.9, Y53G8AR.8, prp-19, cav-2, C05E11.9,
rde-12, K07A1.t1, T23B3.1, ugt-18, C02F4.10, nmad-1, T22C1.17, rpl-29, F40B5.2, F47B10.11, cox-14, C05E7.5, 21ur-11233, rde-3, hlh-1, F58G11.11, F46G11.t1, Y53H1B.2, F43C9.8, rict-1, polh-1, pif-1, ZK1098.2, C18A3.24, T10G3.1,
pdl-1, F44B9.11, acs-12, ubq-2, 21ur-12264, 21ur-13274, 21ur-3741, 21ur-5831, cox-5B, slc-25A37, bra-1, tag-296, C13C4.11, 21ur-4578, col-8, 21ur-886, cec-3, ept-1, W10G11.t1, B0464.9, skr-16, cla-1, lhpp-1, C30C11.13, Y67D8C.20,
R07E5.17, C02B4.8, T28F3.5, dlat-1, eif-2Balpha, alg-5, cyn-8, hda-6, F09E5.11, D2096.5, tag-322, exo-1, 21ur-4109, H38K22.8, linc-78, uri-1, fust-1, drp-1, intk-1, W05H12.4, gly-13, sam-4, aly-2, col-71, egl-44,
21ur-14788, 21ur-13565, 21ur-15547, T21B4.19, H18N23.2, mekk-3, npp-21, air-1, F30A10.3, K02C4.7, F16H11.6, rps-5, Y54E2A.4, ttr-29, kbp-5, tag-278, Y71H2AM.20, snr-4, Y54E5B.6, C04A2.16, 21ur-5279, EGAP1.1, 21ur-141, T12B5.16, trmt-10A,
cox-6A, prp-40, ric-7, K09E9.9, madf-11, pmlr-1, C41C4.15, lin-49, F45E1.11, pfd-3, nol-56, F54F2.13, let-70, K02B9.6, ptp-2, 21ur-10734, ekl-5, T24H10.1, dcaf-1, mir-8211, C24H11.2, 21ur-4011, 21ur-6190, F27C1.2, F56D1.8,
Y54G11A.2, Y39B6A.13, cct-3, F22F1.t4, cpna-5, mrps-7, Y111B2A.12, rpc-1, fan-1, rtcb-1, pnn-1, C45B11.8, C54G4.12, pdhk-2, lig-1, F17C11.24, ubr-4, fbxc-33, 21ur-13651, ubxn-3, tcer-1, mec-10, ZK994.t1, gras-1, bckd-1A,
F10D7.5, uba-2, nosr-1, ten-1, F53C3.6, 21ur-5970, R07B5.11, Y39A3CL.3, B0001.4, dnj-23, EGAP4.1, nspf-1, F15G9.8, gar-3, sac-2, pnc-1, gcy-31, H36N01.4, W06H8.6, hach-1, pen-2, cit-1.2, 21ur-10547, ZC374.2, Y39A1A.29,
stl-1, W04A8.6, lin-25, cec-5, ZC477.4, ppcd-1, 21ur-9015, uvs-1, linc-107, lnp-1, csa-1, kbp-1, 21ur-10649, slc-30A9, F19F10.11, ccm-3, phf-34, C39F7.8, gyf-1, klp-11, D2096.14, cmk-1, Y73B6BL.280, rec-1, znf-598,
F13D11.17, rbg-3, T07A9.15, F40F11.6, D2007.6, cnp-3, F54E4.3, ints-9, R08D7.4, C35D10.5, sphk-1, Y7A5A.13, Y54E10A.10, F52C12.2, ekl-6, EEED8.2, 21ur-270, ZK1321.5, 21ur-10890, azin-1, Y111B2A.34, ccdc-47, chd-1, 21ur-1796, kcnl-2,
ife-4, pifk-1A, lsd-1, M18.6, cyn-7, F48F5.6, F25F6.4, 21ur-5966, F11C1.7, C31H5.4, F18C5.t1, 21ur-13076, gana-1, C09D8.3, dhhc-14, Y47H9C.14, csc-1, C29F5.1, taf-4, C07H6.2, T28B8.1, srr-10, unc-14, F32B6.14, nape-1,
B0336.15, lis-1, gfl-1, 21ur-13726, tub-2, C29H12.13, Y37E11B.5, T22A3.t1, pgal-1, let-607, F08B12.10, memb-1, pag-3, smp-1, rpl-18A, Y54G2A.40, abhd-12, 21ur-11110, F15B9.14, anmt-3, ZK1290.20, hst-1, ubxn-2, skr-19, cyp-33C8,
rpb-10, F28D1.13, R04E5.t6, bcat-1, M7.15, rpn-12, C15H9.2, emb-1, zip-2, 21ur-5229, F31D4.2, F43D9.9, F37B4.10, 21ur-1645, slmp-1, rgef-1, C46G7.110, C54D2.14, C25F6.1, 21ur-62, K08H10.16, ess-2, F26E4.4, ZK783.7, unc-33,
dhs-8, srpr-2.2, spon-1, ciao-1, F49H12.3, lev-8, F22F1.t6, C15C8.5, gstk-1, E03E2.t1, vha-12, mir-124, idhg-1, F44A2.10, F09B12.5, C51F7.3, wht-3, Y50D4C.9, ard-1, ztf-7, nuo-3, K11H12.8, isy-1, ZK484.6, K07B1.7,
B0034.11, snt-4, 21ur-150, mrpl-47, C02C6.7, sec-16A.1, tctn-1, npp-19, Y69A2AR.37, ipgm-1, npr-23, 21ur-5795, cdk-7, spas-1, Y55F3BR.1, 21ur-6144, rgr-1, lin-15B, Y40B1B.7, selt-1.1, pat-3, ubc-21, spat-3, ZC8.6, R13G10.5,
xpo-1, ZK524.4, popl-7, fem-2, C29E6.11, fbxa-97, T04D3.10, snr-1, spk-1, spt-5, disl-2, C56A3.5, C18B12.4, hsp-110, 21ur-3962, rig-5, cup-14, metl-2, F56A12.8, W09G10.t2, mrpl-40, tdpt-1, Y97E10AR.6, set-3, eif-3.G,
trm-2A, spc-1, cel-1, bath-41, T08B2.t1, mrpl-17, cpl-1, C45B2.9, ZK994.7, WBGene00017915, rpl-8, D2005.4, R02D5.19, tspo-1, R07E5.16, W03C9.11, sap-140, F43C9.7, syf-1, rpl-14, B0250.5, H32C10.97, 21ur-5406, lin-14, rpl-18,
C35B8.3, C39E9.12, 21ur-15640, Y94H6A.5, T19A6.1, 21ur-8796, arle-14, snt-2, mtss-1, F11A6.3, 21ur-12960, C05D9.4, tmed-10, citk-1, K07C5.13, unk-1, Y75B12B.16, 21ur-4884, Y39E4B.10, Y37F4.7, C54C6.9, knl-3, atp-5, F40H3.15, vha-16,
W08F4.3, cisd-3.1, mca-2, T01B4.7, ZK792.10, pqbp-1.2, rbm-3.1, ZC412.12, ZK973.15, 21ur-9682, F14D12.8, C07H6.16, clu-1, H08J11.t4, sacm-1L, T14B4.17, unc-69, ZK353.3, 21ur-6160, 21ur-664, ZK1248.15, rsf-1, E02A10.3, tbg-1, sut-6,
algn-6, ckk-1, rpia-1, mbf-1, F37F2.2, 21ur-14317, dhs-9, srpr-2.1, vps-37, F58B4.9, T22F3.t2, F21C10.3, 21ur-3019, 21ur-594, 21ur-8841, F58H7.9, col-38, K04C2.t1, fbxa-66, rme-1, sca-1, M01E11.9, D1081.17, rme-6, Y71D11A.7,
rnp-6, frm-10, bre-4, sls-2.1, WBGene00010429, F36A2.7, Y24D9A.10, ztf-9, Y48C3A.20, grk-1, 21ur-10524, tpan-1, abcf-1, R02D3.8, mdt-26, aps-1, 21ur-11396, F28F9.13, sco-1, cle-1, F09B9.t1, T23F11.10, rga-2, ubr-1, Y37F4.6,
tag-65, twk-5, ZK622.4, M01G4.7, F22F1.9, gpr-1, Y38A10A.7, C06B8.15, mir-8186.2, nasp-1, bra-2, rsp-3, algn-10, F23H11.5, bath-42, F38A5.2, spt-16, syg-2, ZC13.11, swt-4, grld-1, ZK512.4, K10C3.5, Y53C12A.3, spat-1,
21ur-14793, 21ur-14570, W03G11.t1, T10B5.3, acr-14, aps-2, pqn-70, F28F8.9, F19C7.8, D1037.1, T28D9.1, cwn-1, fubl-2, T01G1.t2, ztf-17, B0212.t1, madf-9, ccar-1, W10G11.t2, DY3.11, scpr-1, F34H10.t1, 21ur-10208, hpk-1, C35C5.17,
smr-1, F31D4.11, cest-5.1, Y37F4.11, B0250.19, C52E4.7, smy-2, F35G12.7, atf-4, tlk-1, coh-1, thoc-7, rnp-5, faxc-1, C45B11.9, ucr-1, M04B2.12, seip-1, F58H1.20, T23E1.7, slc-25A32, F09G2.14, agxt-1, C27F2.9, acbp-1,
R53.4, Y38F2AR.16, sgt-1, srsy-2, ZK836.6, Y37E11B.11, his-68, 21ur-5867, arp-11, F46C5.12, ada-2, W09G10.t3, 21ur-3838, VF15C11L.2, daf-41, W03G11.17, 21ur-13533, F31B12.3, F23C8.14, Y59E1B.t2, prp-17, Y47D3A.1, lig-4, F41D9.t1, C41C4.11,
T03E6.t1, htt-1, T08B2.13, F26A3.7, F56D1.11, Y43F8B.2, Y53G8B.2, 21ur-10352, T28B11.12, rab-6.2, T10B5.4, sel-12, B0250.4, Y73F8A.5, C25D7.18, pes-9, C56G2.21, asg-2, R01E6.16, gtbp-1, larp-5, F57B10.17, rpn-11, F31F7.5, R12C12.6,
nrde-4, H43E16.1, hpo-12, ZC477.3, rpl-17, usp-33, M117.12, 21ur-10002, R186.8, agef-1, Y57G11C.36, unc-46, nhr-78, Y43D4A.t2, scrm-3, K09F6.10, hlh-2, rde-2, 21ur-15178, C03C11.8, mec-17, T22C1.1, F52B10.17, anr-38, ahcy-1,
snr-5, ctf-4, ida-1, mut-7, lmp-1, Y119C1B.10, T24H7.6, rpl-19, cyk-3, F31E3.10, cpn-3, npp-15, drh-1, algn-5, T02E1.9, rpn-7, ogt-1, rnh-2, 21ur-3722, F25H2.15, 21ur-13227, K01D12.18, gfi-2, mcrs-1, daf-14,
F29C4.10, anr-45, lpd-3, T13C2.3, F10E9.3, ceh-40, C07G1.10, mccc-1, F31E8.14, 21ur-8911, spe-17, his-6, mif-4, C16D9.15, ZK1127.5, pqn-21, upb-1, mps-2, spr-1, F36A2.9, mir-5549, F27D4.10, C26E6.15, uba-1, eelo-1,
ins-39, ZK593.14, gmn-1, fzy-1, M02F4.t2, K01A6.21, W06H8.12, 21ur-13444, ubl-5, arf-6, 21ur-11480, ima-2, ddb-1, T13H2.8, F58F9.1, cpi-2, Y55B1AR.2, T26A8.6, coh-3, R08B4.3, clec-233, ZK688.7, sym-4, gcc-1, magu-1,
txt-19, skih-2, W05H9.4, T21B6.14, K04B12.6, dur-1, F42D1.t1, F13H10.8, xrep-4, C10C6.8, C47E12.2, Y65A5A.t2, cbp-1, 21ur-1215, let-858, F34D10.3, ztf-3, W06A7.12, gid-1, ccz-1, pifk-1B, ZK643.5, K07C5.11, rpn-6.1, C06G4.t1,
T27A1.1, C26C6.14, W04C9.6, pcm-1, C40H1.11, 21ur-15670, Y54G2A.t3, arrd-20, C18A3.13, ZK381.34, elp-1, T25D3.5, ZK617.11, cec-1, C46F11.8, gly-12, mrpl-19, 21ur-7010, C46C11.5, 21ur-14810, C35D10.10, nhl-2, pqn-51, akir-1, dld-1,
21ur-2239, 21ur-9930, 21ur-10061, Y4C6B.t1, sars-1, dcn-1, 21ur-11966, C04C11.21, lst-6, 21ur-3824, cox-10, F32A6.7, M01E5.4, garr-1, F18A1.11, C31E10.10, lec-4, 21ur-4851, B0457.6, C32A3.7, K03H4.3, lin-53, T15B7.15, immp-1, sqv-6,
hsb-1, eif-2Bbeta, W03F9.2, F53G12.16, lido-8, 21ur-9309, C44B7.t1, cnb-1, F36D4.5, F57F5.7, Y41C4A.24, 21ur-6645, nmat-2, sod-2, 21ur-12138, 21ur-14599, baz-2, pigb-1, syx-5, abhd-11.2, C50F4.4, C05D11.13, mut-15, gphr-1, K12H4.5,
mig-18, ZC412.15, 21ur-13138, T27E4.22, 21ur-14590, ZK377.11, gna-1, 21ur-4042, C33G3.11, dnj-10, rabx-5, dsh-2, F43C11.6, F43B10.5, mrps-10, R05G6.4, B0491.6, F32E10.10, eri-6, pinn-1, rps-23, zoo-1, orc-5, C26C6.13, F19C6.11,
mig-5, 21ur-2216, tap-1, scc-1, T10B10.14, K09F6.13, ttx-7, T26E3.4, Y58A7A.5, 21ur-15048, tin-13, C08H9.16, 21ur-13692, 21ur-8888, pro-1, nhr-184, 21ur-138, coq-3, fkb-1, C29F7.t2, D1079.2, try-5, Y53F4B.11, gpb-2, B0303.4,
rps-24, F49C12.9, K08E4.12, F31E8.8, egl-21, Y69E1A.15, 21ur-15445, ppfr-1, rps-19, ooc-5, F46H5.5, T14F9.2, C30C11.14, T04G9.6, F29A7.6, C49H3.14, acdh-9, ufd-2, F32H2.10, pals-27, fbxa-145, Y34B4A.7, pkc-1, mboa-7, rif-1.1,
Y111B2A.25, tim-1, cest-16, T04D3.5, W06A7.8, mdt-1.2, bre-5, F57B7.9, M79.15, aat-3, zhit-3, 21ur-2960, dnj-12, cmtr-2, sri-19, C45B2.18, F13D11.11, mab-5, F56D5.4, F19C6.9, C06G1.t1, C18A3.14, Y59E1B.5, T28B11.11, F27C1.16,
F10E9.23, mig-1, T01B7.5, Y37F4.15, ska-3, unc-18, F08G5.t2, gcna-1, C07D10.5, him-17, unc-43, W08G11.6, lin-23, T22C1.11, C15H9.9, R03G5.6, egli-1, aqp-9, 21ur-7255, T23B3.7, 21ur-11529, F38E1.6, C14F11.26, F38B6.6, rpl-11.1,
F11H8.t1, T04A6.1, epc-1, lpd-7, B0365.8, Y53G8B.t5, chc-1, ify-1, ngat-1, F52H2.14, F57A8.9, lron-15, rund-1, W04D2.7, rad-23, Y59A8B.37, 21ur-13177, T02G5.14, Y102A11A.16, W09D6.t2, F28E10.14, tra-4, sms-3, bgal-1, C42D8.t1,
rbbp-5, fcho-1, W06B11.9, ppfr-4, Y41C4A.11, ntl-4, ehs-1, zipt-9, T28D6.4, scyl-1, haf-3, F09F9.13, wac-1.1, C15F1.15, D1007.22, viln-1, spd-5, 21ur-11798, 21ur-2383, idpa-1, F28E10.1, mrpl-28, K08B12.10, fbxa-124, T24D5.9,
C25A1.16, mrps-6, cpt-2, rsp-6, lem-4, Y17G7B.25, glb-27, cfap-36, daf-31, 21ur-4409, tbc-3, F58F12.11, D2089.8, set-21, vwa-8, mrpl-49, W07E6.5, F55B12.10, tars-1, mrpl-12, C05E11.3, dph-2, asd-1, C40H5.13, F28C10.3,
F31A3.6, Y39G8B.2, C35B1.2, T02E9.20, mob-2, T06A4.7, zhit-1, dyf-2, Y39B6A.3, F59B8.1, ssb-1, cdk-2, B0205.9, pas-3, F28F9.11, F38E11.10, C02B4.13, ZK39.12, did-2, Y57G11C.38, Y41C4A.9, 21ur-10426, C33A12.4, ZC404.1, 21ur-6886,
Y53G8AM.8, tsfm-1, mes-6, 21ur-3682, H14A12.8, F28F9.10, W02D7.6, F32A11.1, adm-2, mai-2, T27D1.4, C07H6.11, rpl-31, tbb-1, Y71H2AM.6, mir-2, F58H1.3, mir-64, T19A5.13, unc-27, F39B2.3, 21ur-13802, B0393.10, T27E4.12, Y97E10AR.1,
C13G3.8, atfs-1, ZK899.9, 21ur-10710, 21ur-9873, hsp-16.41, H08J11.t3, mrps-21, zfp-2, Y69E1A.9, T01H3.5, snr-3, T19B4.9, C53D6.21, cct-7, F38G1.t2, cdk-8, eat-6, 21ur-5507, F10E9.5, swsn-3, eif-2Bdelta, F54C8.6, rbc-1, F02E9.1,
Y15E3A.7, 21ur-12499, T28B11.24, Y50E8A.5, npp-6, mcd-1, lect-2, 21ur-7507, rad-54.L, Y73C8B.2, mnat-1, myrf-2, ndub-8, R12B2.12, clec-196, Y51H7C.7, pafo-1, K03H4.4, Y113G7A.t4, C33C12.1, Y44A6C.3, 21ur-14011, ent-1, daf-1, rsp-7,
nhr-64, H12D21.9, ash-2, W06A7.11, hmp-1, R05F9.9, C27D11.2, H09I01.2, Y37E11B.1, F22E5.21, rpb-3, set-6, ndub-11, H37A05.6, sdc-2, crn-4, lrk-1, C08D8.6, dscc-1, 21ur-8844, cnk-1, acl-12, F57G12.14, sri-5, let-711,
arid-1, npp-3, ymel-1, agt-2, 21ur-14295, Y15E3A.13, chn-1, sup-5, C18D11.3, Y76B12C.4, Y53G8AR.6, aman-2, mrpl-15, dcp-66, F43D2.12, F46C5.13, T04C10.7, F26D11.13, Y56A3A.31, Y75B8A.19, 21ur-12827, pycr-4, C03H5.3, C17E4.17, R13D11.4,
mlc-5, F47E1.t1, meic-1, C37C3.2, C41G11.15, C27C12.1, T06D8.9, pqn-80, K02H8.4, F09G8.5, zfr-1, C26D10.4, ints-4, R12E2.17, ttc-5, mir-80, ZK632.11, ZK945.12, ivph-3, sls-2.4, 21ur-14311, aak-2, linc-118, D2023.6, mocs-1
